Organism: Homo sapiens
Source: miEAA, miRTarBase mature

microRNAs (20):
- hsa-miR-4539
- hsa-miR-152-3p
- hsa-miR-508-5p
- hsa-miR-122b-3p
- hsa-miR-335-5p
- hsa-miR-4261
- hsa-miR-6849-3p
- hsa-miR-7158-3p
- hsa-miR-3688-3p
- hsa-miR-766-3p
- hsa-miR-6797-3p
- hsa-miR-4738-3p
- hsa-miR-4724-5p
- hsa-miR-7703
- hsa-miR-6720-5p
- hsa-miR-541-5p
- hsa-miR-21-3p
- hsa-miR-6076
- hsa-miR-6512-3p
- hsa-miR-4793-3p

microRNA set: MCMDC2
